neuroendocrine tumor
Rattus norvegicus, Alliance of Genome Resources disease annotations

An endocrine gland cancer that has material basis in neuroendocrine cells.

Identifier: DOID:169
Synonyms: neuroendocrine neoplasm; neuroendocrine tumors
Parent terms: is a endocrine gland cancer; is a neuroectodermal tumor
Child terms with annotated genes: small intestine carcinoid neuroendocrine tumor (8); islet cell tumor (13); neuroendocrine carcinoma (50); intestinal neuroendocrine benign tumor (1); gastrinoma (5)
Evidence codes: IEA electronic annotation

Associated genes (2):
- Daxx (death-domain associated protein): marker via orthology, IEA based on DAXX (Hsa)
- Calr (calreticulin): implicated via orthology, IEA based on CALR (Hsa)

Further genes annotated to more specific terms (69):
Trpa1, Chrna5, Mthfr, Mtor, Hbb-b1, Pik3r1, Tp73, Bcl2, Skp2, Eef2, Slc2a2, Men1, Slit2, Cyp24a1, Ptk2, Muc3a, Lamb3, Igf1r, Atm, Met, Chrnb4, Prlr, Mgmt, Cdkn1b, Fat1,
Syt13, Atrx, Axin2, Kdm6a, Serpina10, Sstr4, Itgb1, Pcsk1, Csf1r, Lamc2, E2f1, Acvr1b, Lama3, Dnmt3b, Ret, Errfi1, Grp, Pgf, Rad52, Max, Hbbl1, Tgfbr2, Btc, Rictor, Xpo5,
Eno2, Apoa1, Pmp22, Cdk4, Hspa1b, Chrna3, Apoc3, Pbrm1, Chrna9, Rarb, Spa17, Hbb-bt, Cdk6, Ccnd1, Dmd, Fgfr3, Cd68, Foxa1, Kmt2d
